GO term: single-stranded DNA endonuclease activity
Species: Danio rerio
Database: Gene Ontology annotations
Description: Catalysis of the hydrolysis of ester linkages within a single-stranded deoxyribonucleic acid molecule by creating internal breaks.
Identifier: GO:0000014
Synonyms: single-stranded DNA endodeoxyribonuclease activity
Parent terms: is a DNA endonuclease activity; is a hydrolase activity, acting on ester bonds
Child terms with annotated genes: 3' overhang single-stranded DNA endonuclease activity (1)
Aspect: molecular function
Evidence codes: IBA biological aspect of ancestor; ISS sequence or structural similarity

Genes annotated directly (3):
- aste1a (asteroid structure-specific endonuclease 1a): enables, ISS
- ercc5 (ERCC excision repair 5, endonuclease): enables, IBA
- mre11a (MRE11 homolog A, double strand break repair nuclease): enables, IBA
